Disease: Myopathy
Species: Homo sapiens
Database: DisGeNET, all sources
UMLS: C0026848
Class: Disease or Syndrome

Score 0.3 or more (31):
TTN, SLCO1B1, CPT2, GFPT1, PYGM, PYROXD1, NR4A2, RAPSN, MEGF10, COL4A1, HMGCR, IL1B, AMPD1, CSF3, SMAD4, MAOA, PPARA, TGFB1, TNNI2, MICU1, CRPPA, ALB, ARG1, CTSB, FABP3,
HINT1, HTR7, INS, XDH, HTR3B, EIF2AK4

Score 0.1 to 0.3 (241):
ACTA1, COL6A1, CRYAB, DES, DMD, DNM2, FHL1, FLNC, LMNA, MTM1, MYH2, MYH7, NEB, PRKCD, RYR1, TK2, VCP, DYSF, BAG3, GNE, ISCU, PNPLA2, SELENON, ANO5, STIM1,
MYOT, CLCN1, TPM2, COL6A2, ORAI1, CAPN3, CASQ1, GAA, MT-CO2, MYH6, TPM3, FKRP, COL6A3, COL12A1, MYBPC1, TNNT1, PABPN1, SIL1, VMA21, SLC25A4, DNA2, EMD, MT-CYB, PGK1, SCN4A,
TAFAZZIN, TNNI3, CSRP3, TRIM32, HSPB8, ABHD5, ADSS1, CAVIN1, CFL2, GFER, HNRNPA1, HNRNPA2B1, MT-CO1, MT-TK, MYBPC3, POLG, TCAP, FKBP14, TRAPPC11, MYO18B, ACADS, ACADVL, ACTC1, ACTN2, AGL,
C1QBP, DPAGT1, FKTN, B4GALT1, HADHB, ITGA7, MT-ATP6, MT-CO3, MT-TE, MT-TL1, MT-TT, OPA1, PGAM2, PLEC, SLC22A5, TPM1, HNRNPDL, CAP2, LDB3, YARS2, CCDC174, PRKAG2, NARS2, MYPN, ACACA,
ACADM, ACTB, ALPL, RERE, CAV1, CAV3, CENPF, CHKB, CHRNB1, CHRND, CHRNE, CLTA, DYNC1H1, DSG2, ELN, FHL2, FOS, GABRD, GK, GCLC, GTF2I, HADHA, HSPG2, LAMA2, LAMA4,
LAMB2, LIMK1, MT-TC, MT-ND1, MT-ND2, MT-ND4, MT-ND4L, MT-ND5, MT-ND6, MT-TF, MT-TH, MT-TI, MT-TP, MT-TQ, MT-TS1, MT-TS2, MT-TV, MT-TW, NDUFB3, NDUFS2, NEFH, SLC25A3, PLN, PPARG, PRKACA,
PRKAR1A, PSEN1, PSEN2, PTEN, RAF1, RET, RFC2, SCN5A, SDHA, SDHD, SFTPC, SGCB, SGCD, SKI, VAMP1, TBCE, TMPO, TNNC1, TNNT2, TPI1, UBA1, VCL, CLIP2, WFS1, XK,
COLQ, CNTNAP1, KCNAB2, PDE8B, AP1S2, TAF1A, BAZ1B, USP8, LARGE1, GTF2IRD1, ZNF536, DNM1L, ABCC9, KLHL41, NEBL, AGPAT2, POMT1, TXNRD2, DOLK, VPS13A, ASTN2, ZBTB20, BSCL2, TBL2, ANKRD1,
NDUFAF4, GMPPB, POMT2, RRM2B, PDE11A, NDUFAF1, INPP5K, DPM3, RMND1, POMGNT1, TRMU, AGK, LMOD3, ADGRG6, ERGIC1, EPG5, GATAD1, PRDM16, CDH23, IRF2BPL, CDCP1, PPCS, PANK2, NUBPL, FLAD1,
PUS1, PPP1R14C, LMNB2, ALG2, NEXN, MGME1, NDUFA11, EVC2, B3GALNT2, ALG14, RBM20, MYMK, KBTBD13, CISD2, MYHAS, TTN-AS1

Score below 0.1, mostly text-mined (362):
TARDBP, DAG1, EIF4G2, PSMD2, SI, MGAM, DNAJB6, CFDP1, GEMIN4, CYP3A4, MATR3, DUX4, DMPK, GATM, MSTN, LAMP2, SGCA, BEST1, SQSTM1, RBCK1, APP, GYG1, ABCB1, PRNP, COQ2,
AMPH, BIN1, AR, BCL2, COL4A2, ETFDH, GFAP, HLA-C, HLA-DRB1, MMP9, PIK3C2A, SMN1, SMN2, SOD1, UTRN, GDF15, FST, PRPF6, MSTO1, TWNK, TRIM63, KLHL40, STAC3, PCSK9, CHCHD10,
MTCO2P12, ACTN3, APOE, ATP2A1, DDIT3, FXN, FRG1, FSHMD1A, G6PC1, GYS1, HSPB1, HTC2, IGF1, IGFALS, STMN1, LPL, MB, MMP2, MYH3, MYL2, NOS1, NOTCH3, PAX7, PTGS2, BRD2,
RPL3, SNRPN, TFAM, THBS1, VDR, LTBP4, SNURF, AIFM1, TRIP4, ADIPOQ, PDLIM5, BICD2, SYNM, SYNE1, OBSL1, TNPO3, FGF21, CHD7, SLC7A10, MTMR14, SECISBP2, UCN2, H19, DOK7, TRIM72,
LDB3, NAT2, ACHE, ACTN1, ADARB1, ADCY5, AGER, AKT1, AKR1B1, ANG, ANGPT1, SLC25A5, ANXA5, ANXA6, AOC2, AIRE, BIRC2, PHOX2A, ATP7A, BRCA1, CACNA1S, CALD1, CAPN2, CAT, RUNX2,
CD38, CD59, CD69, CDSN, CHRNA4, CLN3, CNTN1, COL9A2, COL9A3, COX4I1, CSF1R, CYP2B6, CYP2D6, CYP2E1, CYP3A5, DCN, ACE, DDX5, DGUOK, DNAH8, DPP4, DPYD, DPYS, DTNA, ESR2,
FAT1, FBN1, FBN2, FDXR, FECH, FGF2, FOXO1, FOXO3, FLNA, FLNB, MTOR, G6PD, GBE1, GCH1, GH1, HARS1, HIF1A, HRAS, AGFG1, DNAJB2, HSPA4, HSPA5, HSPB2, IFNG, IGHMBP2,
IL6, IL17A, INSR, IREB2, KCNJ2, LDHA, LIF, LMO7, LPA, MBL2, MBNL1, MPV17, ABCC1, MST1, MT-TM, MT-TN, MUSK, MYBPC2, MYD88, MYF6, MYH8, MYO6, MYOD1, MYOG, NCAM1,
NFKB2, NOS2, ROR1, NUP98, PAK1, PAK2, PCBP1, PDCD1, PFKM, PGM1, PHKA1, PITX2, PLOD1, POLA1, PRH1, PRH2, PRKCA, PRKCH, PRKCZ, PTBP1, PTH, PTPN6, QDPR, RPL5, RPL30,
RPS19, RYR2, RYR3, XCL1, SET, SGCG, SLN, SMARCA4, SOX9, SPARC, SPP1, SPTAN1, SPTB, ST14, STAT3, SULT1A3, KLF10, TM7SF2, TNFRSF1B, TNXB, TRPC6, TTR, UBB, SUMO1, VDAC1,
VTN, KMT2D, FXR1, NR0B2, CUL3, IKBKG, AOC3, EIF3A, DGAT1, MTMR2, HSPB3, PPIG, ABCG2, ATG5, LPIN2, ULK2, HDAC9, SLK, RIPOR2, WASHC5, SRGAP3, USP15, PPIF, OPTN, BCAP31,
MBNL2, AKR1A1, MYL9, HEXIM1, MYL12A, KHDRBS1, CELF1, POLD3, APOBEC2, CLP1, POPDC1, DDX20, POLG2, SAMD4A, LPIN1, WASHC4, SMCHD1, SUN1, SIRT3, HARS2, MORC3, SMUG1, CD2AP, SUN2, PART1,
CNNM1, NFU1, HPGDS, ACAD9, KLF15, CD274, LMCD1, PIK3R4, ASCC1, GLRX5, PTRH2, CDK5RAP1, RTEL1, PRKAG3, TMEM70, PACC1, KIF21A, ATF7IP, TMEM126B, CHMP1B, TRIM54, GATAD2B, AARS2, SPTBN4, IFIH1,
TMEM43, FYCO1, MYH14, SETD7, COLEC12, OBSCN, GFM2, COX4I2, PERM1, MRRF, MYL12B, FDX2, CHST14, NLRP3, PKD1L2, FBXO32, CCDC78, RBM45, SLCO6A1, CD109, IBA57, SENP5, LAMA1, SLCO1B7, KY,
EYS, CAVIN4, GSTK1, FAM111B, MIR127, MIR146A, MIR206, MIR34A, SULT1A4, SFTPA1, SLX1A-SULT1A3, LINC-ROR
